# DG(14:0/0:0/16:1n7)

Organism: Homo sapiens
Source: Harmonizome dataset HMDB Metabolites of Enzymes
Set type: metabolite
Association: protein-metabolite associations by manual literature curation
Measurement: association by literature curation

Genes (108):
- PCYT1A (phosphate cytidylyltransferase 1A, choline)
- RASSF1 (Ras association domain family member 1)
- DGKB (diacylglycerol kinase beta)
- TRPC6 (transient receptor potential cation channel subfamily C member 6)
- DAGLB (diacylglycerol lipase beta)
- RAPGEF2 (Rap guanine nucleotide exchange factor 2)
- UNC13C (unc-13 homolog C)
- DGKA (diacylglycerol kinase alpha)
- ARAF (A-Raf proto-oncogene, serine/threonine kinase)
- KSR1 (kinase suppressor of ras 1)
- CDC42BPA (CDC42 binding protein kinase alpha)
- PRKCG (protein kinase C gamma)
- CDS1 (CDP-diacylglycerol synthase 1)
- MOGAT1 (monoacylglycerol O-acyltransferase 1)
- LIPF (lipase F, gastric type)
- DEF8 (differentially expressed in FDCP 8 homolog)
- BRAF (B-Raf proto-oncogene, serine/threonine kinase)
- PLCB3 (phospholipase C beta 3)
- SGMS2 (sphingomyelin synthase 2)
- ARHGAP29 (Rho GTPase activating protein 29)
- MOGAT3 (monoacylglycerol O-acyltransferase 3)
- CEL (carboxyl ester lipase)
- UNC13A (unc-13 homolog A)
- DAGLA (diacylglycerol lipase alpha)
- LIPE (lipase E, hormone sensitive type)
- MYO9B (myosin IXB)
- DGKK (diacylglycerol kinase kappa)
- SLC27A1 (solute carrier family 27 member 1)
- PLCB4 (phospholipase C beta 4)
- DGKD (diacylglycerol kinase delta)
- PRKCA (protein kinase C alpha)
- PLCG2 (phospholipase C gamma 2)
- CDIPT (CDP-diacylglycerol--inositol 3-phosphatidyltransferase)
- PNLIPRP1 (pancreatic lipase related protein 1)
- PRKCI (protein kinase C iota)
- PNLIP (pancreatic lipase)
- PLCG1 (phospholipase C gamma 1)
- ROCK2 (Rho associated coiled-coil containing protein kinase 2)
- DGAT2 (diacylglycerol O-acyltransferase 2)
- PLCB2 (phospholipase C beta 2)
- PRKCQ (protein kinase C theta)
- PRKD3 (protein kinase D3)
- ARHGEF2 (Rho/Rac guanine nucleotide exchange factor 2)
- PLCB1 (phospholipase C beta 1)
- DGAT2L6 (diacylglycerol O-acyltransferase 2 like 6)
- PNPLA4 (patatin like domain 4, phospholipase and triacylglycerol lipase)
- ARHGEF28 (Rho guanine nucleotide exchange factor 28)
- PLPP2 (phospholipid phosphatase 2)
- RASGRP4 (RAS guanyl releasing protein 4)
- LPL (lipoprotein lipase)
- PGS1 (phosphatidylglycerophosphate synthase 1)
- TNS2 (tensin 2)
- GAL3ST1 (galactose-3-O-sulfotransferase 1)
- AWAT2 (acyl-CoA wax alcohol acyltransferase 2)
- TRPC3 (transient receptor potential cation channel subfamily C member 3)
- PRKCZ (protein kinase C zeta)
- PLPP1 (phospholipid phosphatase 1)
- DGKQ (diacylglycerol kinase theta)
- PNPLA2 (patatin like domain 2, triacylglycerol lipase)
- MOGAT2 (monoacylglycerol O-acyltransferase 2)
- PLCE1 (phospholipase C epsilon 1)
- PLCD1 (phospholipase C delta 1)
- VAV2 (vav guanine nucleotide exchange factor 2)
- PLCH2 (phospholipase C eta 2)
- PRKCB (protein kinase C beta)
- PNPLA3 (patatin like domain 3, 1-acylglycerol-3-phosphate O-acyltransferase)
- PLEKHM1 (pleckstrin homology and RUN domain containing M1)
- LIPG (lipase G, endothelial type)
- DGKG (diacylglycerol kinase gamma)
- VAV3 (vav guanine nucleotide exchange factor 3)
- DGKI (diacylglycerol kinase iota)
- PITPNM1 (phosphatidylinositol transfer protein membrane associated 1)
- ROCK1 (Rho associated coiled-coil containing protein kinase 1)
- PNLIPRP2 (pancreatic lipase related protein 2 (gene/pseudogene))
- LIPC (lipase C, hepatic type)
- RASGRP2 (RAS guanyl releasing protein 2)
- DGKE (diacylglycerol kinase epsilon)
- DGKH (diacylglycerol kinase eta)
- AKAP13 (A-kinase anchoring protein 13)
- CDC42BPG (CDC42 binding protein kinase gamma)
- CIT (citron rho-interacting serine/threonine kinase)
- PRKCE (protein kinase C epsilon)
- CHPT1 (choline phosphotransferase 1)
- PLCZ1 (phospholipase C zeta 1)
- PRKCH (protein kinase C eta)
- TRPC7 (transient receptor potential cation channel subfamily C member 7)
- PLPP3 (phospholipid phosphatase 3)
- PLCH1 (phospholipase C eta 1)
- PRKD2 (protein kinase D2)
- AGK (acylglycerol kinase)
- RASGRP1 (RAS guanyl releasing protein 1)
- PLCD4 (phospholipase C delta 4)
- UNC13B (unc-13 homolog B)
- CDC42BPB (CDC42 binding protein kinase beta)
- CDS2 (CDP-diacylglycerol synthase 2)
- SGMS1 (sphingomyelin synthase 1)
- PRKCD (protein kinase C delta)
- PLEKHM3 (pleckstrin homology domain containing M3)
- STAC3 (SH3 and cysteine rich domain 3)
- PNLIPRP3 (pancreatic lipase related protein 3)
- ARHGAP45 (Rho GTPase activating protein 45)
- RAF1 (Raf-1 proto-oncogene, serine/threonine kinase)
- KSR2 (kinase suppressor of ras 2)
- DGAT1 (diacylglycerol O-acyltransferase 1)
- PRKD1 (protein kinase D1)
- AWAT1 (acyl-CoA wax alcohol acyltransferase 1)
- GMIP (GEM interacting protein)
- PLCD3 (phospholipase C delta 3)

Link: http://www.hmdb.ca/metabolites/HMDB55960
